# negative regulation of beta-catenin-TCF complex assembly

Organism: Gallus gallus
Source: Gene Ontology annotations
Aspect: biological process
Evidence codes: IEA electronic annotation

Any process that stops, prevents or reduces the frequency, rate or extent of beta-catenin-TCF complex assembly.

Genes annotated directly (2):
- DACT1 (dishevelled binding antagonist of beta catenin 1): involved in, IEA
- SOX9 (SRY-box 9): involved in, IEA

Identifier: GO:1904864
Synonyms: down regulation of beta-catenin-TCF complex assembly; down regulation of beta-catenin-TCF complex formation; down-regulation of beta-catenin-TCF complex assembly; down-regulation of beta-catenin-TCF complex formation; downregulation of beta-catenin-TCF complex assembly; downregulation of beta-catenin-TCF complex formation
Parent terms: is a negative regulation of protein-containing complex assembly; is a regulation of beta-catenin-TCF complex assembly
Regulates: negatively regulates beta-catenin-TCF complex assembly
